microRNA set: negative regulation of endoplasmic reticulum stress-induced intrinsic apoptotic signaling pathway (GO:1902236)
Species: Homo sapiens
Database: miEAA, GO Annotations indirect mature

microRNAs (410):
hsa-let-7a-2-3p, hsa-let-7a-5p, hsa-let-7b-5p, hsa-let-7c-5p, hsa-let-7d-5p, hsa-let-7e-5p, hsa-let-7f-5p, hsa-let-7g-3p, hsa-let-7g-5p, hsa-let-7i-5p, hsa-miR-1-3p, hsa-miR-106b-5p, hsa-miR-1207-5p, hsa-miR-122-5p, hsa-miR-1225-3p, hsa-miR-1233-5p, hsa-miR-124-3p, hsa-miR-1249-5p, hsa-miR-1251-5p, hsa-miR-1252-3p, hsa-miR-125a-3p, hsa-miR-1265, hsa-miR-127-3p, hsa-miR-1273h-5p, hsa-miR-128-3p,
hsa-miR-1285-3p, hsa-miR-1287-3p, hsa-miR-1289, hsa-miR-1292-3p, hsa-miR-1292-5p, hsa-miR-1293, hsa-miR-1295b-5p, hsa-miR-1303, hsa-miR-1304-5p, hsa-miR-130b-5p, hsa-miR-1321, hsa-miR-133a-3p, hsa-miR-133b, hsa-miR-135b-3p, hsa-miR-138-1-3p, hsa-miR-140-3p, hsa-miR-144-3p, hsa-miR-1468-3p, hsa-miR-146a-5p, hsa-miR-149-3p, hsa-miR-153-3p, hsa-miR-155-5p, hsa-miR-15a-5p, hsa-miR-16-5p, hsa-miR-17-5p,
hsa-miR-181a-5p, hsa-miR-184, hsa-miR-186-5p, hsa-miR-188-3p, hsa-miR-1909-3p, hsa-miR-1912-3p, hsa-miR-1913, hsa-miR-1914-3p, hsa-miR-1915-5p, hsa-miR-192-5p, hsa-miR-193b-5p, hsa-miR-194-3p, hsa-miR-196a-3p, hsa-miR-196a-5p, hsa-miR-197-5p, hsa-miR-1972, hsa-miR-1976, hsa-miR-198, hsa-miR-19a-3p, hsa-miR-19b-3p, hsa-miR-202-3p, hsa-miR-203a-3p, hsa-miR-203b-3p, hsa-miR-205-5p, hsa-miR-20a-5p,
hsa-miR-20b-5p, hsa-miR-210-3p, hsa-miR-214-3p, hsa-miR-215-5p, hsa-miR-216a-3p, hsa-miR-218-5p, hsa-miR-222-3p, hsa-miR-223-5p, hsa-miR-2276-3p, hsa-miR-23b-3p, hsa-miR-2467-5p, hsa-miR-2682-3p, hsa-miR-26b-5p, hsa-miR-27a-3p, hsa-miR-27b-3p, hsa-miR-298, hsa-miR-30a-3p, hsa-miR-30a-5p, hsa-miR-30b-3p, hsa-miR-31-5p, hsa-miR-3120-3p, hsa-miR-3124-3p, hsa-miR-3132, hsa-miR-3150b-3p, hsa-miR-3153,
hsa-miR-3154, hsa-miR-3160-3p, hsa-miR-3161, hsa-miR-3165, hsa-miR-3179, hsa-miR-3184-5p, hsa-miR-3187-3p, hsa-miR-3187-5p, hsa-miR-3188, hsa-miR-3190-3p, hsa-miR-3194-3p, hsa-miR-3202, hsa-miR-320a-3p, hsa-miR-320c, hsa-miR-324-3p, hsa-miR-326, hsa-miR-329-3p, hsa-miR-335-3p, hsa-miR-335-5p, hsa-miR-34a-5p, hsa-miR-3529-5p, hsa-miR-3605-5p, hsa-miR-361-3p, hsa-miR-3619-3p, hsa-miR-362-3p,
hsa-miR-363-5p, hsa-miR-3649, hsa-miR-3652, hsa-miR-3660, hsa-miR-3664-3p, hsa-miR-3671, hsa-miR-3674, hsa-miR-3680-3p, hsa-miR-3681-3p, hsa-miR-3682-5p, hsa-miR-3688-5p, hsa-miR-3689a-3p, hsa-miR-3689b-3p, hsa-miR-3689c, hsa-miR-3689d, hsa-miR-3690, hsa-miR-3692-3p, hsa-miR-3692-5p, hsa-miR-371a-5p, hsa-miR-371b-5p, hsa-miR-372-5p, hsa-miR-373-3p, hsa-miR-373-5p, hsa-miR-375-3p, hsa-miR-377-5p,
hsa-miR-379-5p, hsa-miR-3919, hsa-miR-3927-3p, hsa-miR-3929, hsa-miR-3940-3p, hsa-miR-3973, hsa-miR-3975, hsa-miR-412-3p, hsa-miR-423-5p, hsa-miR-4257, hsa-miR-4292, hsa-miR-4293, hsa-miR-4300, hsa-miR-4308, hsa-miR-4313, hsa-miR-4424, hsa-miR-4428, hsa-miR-4430, hsa-miR-4433a-3p, hsa-miR-4433a-5p, hsa-miR-4435, hsa-miR-4436b-3p, hsa-miR-4436b-5p, hsa-miR-4438, hsa-miR-4451,
hsa-miR-4458, hsa-miR-4467, hsa-miR-4468, hsa-miR-4471, hsa-miR-4474-5p, hsa-miR-4478, hsa-miR-448, hsa-miR-4483, hsa-miR-4487, hsa-miR-449b-3p, hsa-miR-4500, hsa-miR-4505, hsa-miR-450a-1-3p, hsa-miR-4510, hsa-miR-4526, hsa-miR-4528, hsa-miR-4533, hsa-miR-4536-5p, hsa-miR-4537, hsa-miR-455-3p, hsa-miR-4632-5p, hsa-miR-4645-3p, hsa-miR-4650-3p, hsa-miR-4650-5p, hsa-miR-4651,
hsa-miR-4668-5p, hsa-miR-4676-5p, hsa-miR-4680-5p, hsa-miR-4682, hsa-miR-4685-5p, hsa-miR-4689, hsa-miR-4691-3p, hsa-miR-4701-5p, hsa-miR-4709-3p, hsa-miR-4710, hsa-miR-4711-5p, hsa-miR-4722-3p, hsa-miR-4728-5p, hsa-miR-4735-5p, hsa-miR-4739, hsa-miR-4749-3p, hsa-miR-4755-3p, hsa-miR-4756-5p, hsa-miR-4763-3p, hsa-miR-4764-5p, hsa-miR-4768-3p, hsa-miR-4772-3p, hsa-miR-4775, hsa-miR-4776-5p, hsa-miR-4779,
hsa-miR-4784, hsa-miR-4796-3p, hsa-miR-4797-5p, hsa-miR-4804-5p, hsa-miR-483-5p, hsa-miR-484, hsa-miR-485-5p, hsa-miR-491-5p, hsa-miR-496, hsa-miR-502-5p, hsa-miR-508-5p, hsa-miR-5093, hsa-miR-510-5p, hsa-miR-511-5p, hsa-miR-513a-5p, hsa-miR-5186, hsa-miR-5189-5p, hsa-miR-5194, hsa-miR-5197-3p, hsa-miR-519d-3p, hsa-miR-520a-5p, hsa-miR-525-5p, hsa-miR-544a, hsa-miR-548a-5p, hsa-miR-548ab,
hsa-miR-548ad-5p, hsa-miR-548ae-5p, hsa-miR-548aj-5p, hsa-miR-548ak, hsa-miR-548am-5p, hsa-miR-548ap-5p, hsa-miR-548aq-5p, hsa-miR-548ar-5p, hsa-miR-548as-5p, hsa-miR-548au-5p, hsa-miR-548aw, hsa-miR-548ay-5p, hsa-miR-548b-5p, hsa-miR-548bb-5p, hsa-miR-548c-5p, hsa-miR-548d-5p, hsa-miR-548f-5p, hsa-miR-548g-5p, hsa-miR-548h-5p, hsa-miR-548i, hsa-miR-548j-5p, hsa-miR-548o-5p, hsa-miR-548s, hsa-miR-548w, hsa-miR-548x-5p,
hsa-miR-548y, hsa-miR-551a, hsa-miR-551b-3p, hsa-miR-551b-5p, hsa-miR-558, hsa-miR-5586-3p, hsa-miR-5588-3p, hsa-miR-559, hsa-miR-5591-5p, hsa-miR-5680, hsa-miR-5684, hsa-miR-5691, hsa-miR-575, hsa-miR-5787, hsa-miR-580-5p, hsa-miR-582-3p, hsa-miR-582-5p, hsa-miR-587, hsa-miR-588, hsa-miR-589-3p, hsa-miR-590-3p, hsa-miR-595, hsa-miR-6071, hsa-miR-6075, hsa-miR-608,
hsa-miR-6081, hsa-miR-6086, hsa-miR-612, hsa-miR-6127, hsa-miR-6129, hsa-miR-6130, hsa-miR-6133, hsa-miR-6134, hsa-miR-615-3p, hsa-miR-616-5p, hsa-miR-624-3p, hsa-miR-625-3p, hsa-miR-6499-3p, hsa-miR-6508-5p, hsa-miR-6509-3p, hsa-miR-651-3p, hsa-miR-6512-3p, hsa-miR-6516-5p, hsa-miR-656-3p, hsa-miR-661, hsa-miR-6720-5p, hsa-miR-6721-5p, hsa-miR-6722-3p, hsa-miR-6726-5p, hsa-miR-6727-3p,
hsa-miR-6728-3p, hsa-miR-6732-5p, hsa-miR-6733-5p, hsa-miR-6734-5p, hsa-miR-6735-3p, hsa-miR-6735-5p, hsa-miR-6738-5p, hsa-miR-6739-5p, hsa-miR-6740-3p, hsa-miR-6745, hsa-miR-6747-3p, hsa-miR-6748-5p, hsa-miR-6752-5p, hsa-miR-6753-5p, hsa-miR-6754-3p, hsa-miR-6755-5p, hsa-miR-6756-5p, hsa-miR-6758-5p, hsa-miR-6765-5p, hsa-miR-6766-5p, hsa-miR-6769a-3p, hsa-miR-6770-3p, hsa-miR-6770-5p, hsa-miR-6771-3p, hsa-miR-6778-5p,
hsa-miR-6779-5p, hsa-miR-6780a-5p, hsa-miR-6781-3p, hsa-miR-6782-5p, hsa-miR-6785-5p, hsa-miR-6791-5p, hsa-miR-6797-5p, hsa-miR-6799-5p, hsa-miR-6805-3p, hsa-miR-6806-5p, hsa-miR-6819-3p, hsa-miR-6825-5p, hsa-miR-6831-5p, hsa-miR-6832-5p, hsa-miR-6837-3p, hsa-miR-6837-5p, hsa-miR-6838-3p, hsa-miR-6841-3p, hsa-miR-6842-3p, hsa-miR-6842-5p, hsa-miR-6849-3p, hsa-miR-6851-5p, hsa-miR-6856-5p, hsa-miR-6858-3p, hsa-miR-6858-5p,
hsa-miR-6860, hsa-miR-6873-5p, hsa-miR-6877-3p, hsa-miR-6879-5p, hsa-miR-6880-5p, hsa-miR-6883-5p, hsa-miR-6884-5p, hsa-miR-6894-5p, hsa-miR-708-3p, hsa-miR-7106-5p, hsa-miR-7110-5p, hsa-miR-7152-3p, hsa-miR-7156-3p, hsa-miR-7158-3p, hsa-miR-759, hsa-miR-766-3p, hsa-miR-7843-5p, hsa-miR-7844-5p, hsa-miR-7847-3p, hsa-miR-7854-3p, hsa-miR-8059, hsa-miR-8066, hsa-miR-8067, hsa-miR-8071, hsa-miR-8077,
hsa-miR-873-5p, hsa-miR-920, hsa-miR-922, hsa-miR-92a-3p, hsa-miR-92b-3p, hsa-miR-93-3p, hsa-miR-93-5p, hsa-miR-933, hsa-miR-939-3p, hsa-miR-98-5p
